Organism: Homo sapiens
Source: miEAA, miRTarBase mature

microRNAs (2):
hsa-miR-218-5p hsa-miR-335-5p

microRNA set: MAGED4B
